# Tubular adenoma

Organism: Homo sapiens
Source: DisGeNET, all sources
Class: Neoplastic Process

Score below 0.1, mostly text-mined (17):
CALR, TRIM21, CTNNB1, KRAS, MGMT, MLH1, MT-CO2, MUC5AC, PMS2, PTGS2, TP53, RASSF2, MED12, ABI1, SEPTIN9, MACC1, MTCO2P12

UMLS: C0334292
